Organism: Rattus norvegicus
Source: Gene Ontology annotations
Aspect: molecular function
Evidence codes: ISO sequence orthology; ISS sequence or structural similarity

Genes annotated directly (1):
- Park7 (Parkinsonism associated deglycase): enables, ISS; ISO

GO term: tyrosine 3-monooxygenase activator activity
Binds to and increases the activity of tyrosine 3-monooxygenase (tyrosine hydroxylase).
Identifier: GO:0036470
Synonyms: TH activator activity; tyrosine hydroxylase activator activity
Parent terms: is a enzyme activator activity
